Borreliella burgdorferi B31: curated Gene Ontology annotations
Source: UniProt-GOA
Evidence codes: EXP inferred from experiment; IDA direct assay; IGC genomic context; IMP mutant phenotype; IPI physical interaction; ISS sequence or structural similarity

ATP-binding cassette (ABC) transporter complex (cellular component, GO:0043190)
- pstS (Phosphate-binding protein PstS): part of, IGC PMID:24318969

cell outer membrane (cellular component, GO:0009279)
- BB_A14 (Outer membrane lipoprotein BBA14): located in, EXP PMID:28069820

cell surface (cellular component, GO:0009986)
- ospC (Outer surface protein C): located in, EXP PMID:8225587; located in, EXP PMID:28873507; located in, EXP PMID:20199597

cytoplasm (cellular component, GO:0005737)
- pfp (Pyrophosphate--fructose 6-phosphate 1-phosphotransferase): located in, ISS
- rluD (Ribosomal large subunit pseudouridine synthase D): located in, ISS
- phoU (Phosphate-specific transport system accessory protein PhoU homolog): located in, ISS
- bpuR (Transcriptional/translational repressor BpuR): located in, EXP PMID:23846702
- dnaN (Beta sliding clamp): located in, ISS

cytosol (cellular component, GO:0005829)
- tsf (Elongation factor Ts): located in, IDA PMID:16485259
- pfp: located in, IDA PMID:16485259
- dnaK (Chaperone protein DnaK): located in, IDA PMID:16485259
- BB_0608 (Cytosol non-specific dipeptidase): located in, IDA PMID:16485259
- BB_0103 (Phosphoribosyltransferase domain-containing protein): located in, IDA PMID:16485259
- hslU (ATP-dependent protease ATPase subunit HslU): located in, IDA PMID:16485259
- grpE (Protein GrpE): located in, IDA PMID:16485259
- BB_0544 (ribose-phosphate diphosphokinase): located in, IDA PMID:16485259
- flgK (Flagellar hook-associated protein 1): located in, IDA PMID:16485259
- gap (Glyceraldehyde-3-phosphate dehydrogenase): located in, IDA PMID:16485259
- argS (Arginine--tRNA ligase): located in, IDA PMID:16485259
- BB_0628 (Lipoprotein, putative): located in, IDA PMID:16485259
- frr (Ribosome-recycling factor): located in, IDA PMID:16485259
- p83/100 (Borrelia P83/P100 antigen): located in, IDA PMID:16485259
- csd (Probable cysteine desulfurase): located in, IDA PMID:16485259
- groES (Co-chaperonin GroES): located in, IDA PMID:16485259
- pyk (Pyruvate kinase): located in, IDA PMID:16485259
- eno (Enolase): located in, IDA PMID:16485259
- glyA (Serine hydroxymethyltransferase): located in, IDA PMID:16485259
- murA (UDP-N-acetylglucosamine 1-carboxyvinyltransferase): located in, IDA PMID:16485259
- rplK (Large ribosomal subunit protein uL11): located in, IDA PMID:16485259
- BB_0426 (Nucleoside 2-deoxyribosyltransferase superfamily): located in, IDA PMID:16485259
- pnp (Polyribonucleotide nucleotidyltransferase): located in, IDA PMID:16485259
- glpK (Glycerol kinase): located in, IDA PMID:16485259
- fba (Fructose-bisphosphate aldolase): located in, IDA PMID:16485259
- tpiA (Triosephosphate isomerase): located in, IDA PMID:16485259
- crr (PTS system glucose-specific EIIA component): located in, IDA PMID:16485259
- asnS (Asparagine--tRNA ligase): located in, IDA PMID:16485259
- pgi (Glucose-6-phosphate isomerase): located in, IDA PMID:16485259
- serS (Serine--tRNA ligase): located in, IDA PMID:16485259
- nagB (Glucosamine-6-phosphate deaminase): located in, IDA PMID:16485259
- prfA (Peptide chain release factor 1): located in, IDA PMID:16485259
- BB_0109 (Acetyl-CoA acetyltransferases subfamily): located in, IDA PMID:16485259
- napA (Ferritin/DPS domain-containing protein): located in, IDA PMID:16485259
- rplQ (Large ribosomal subunit protein bL17): located in, IDA PMID:16485259
- rplJ (Large ribosomal subunit protein uL10): located in, IDA PMID:16485259
- trxA (Thioredoxin): located in, IDA PMID:16485259
- pepF (Oligoendopeptidase F homolog): located in, IDA PMID:16485259
- lysS (Lysine--tRNA ligase): located in, IDA PMID:16485259
- tuf (Elongation factor Tu): located in, IDA PMID:16485259
- nusG (Transcription termination/antitermination protein NusG): located in, IDA PMID:16485259
- pfkA (ATP-dependent 6-phosphofructokinase): located in, IDA PMID:16485259
- ndk (Nucleoside diphosphate kinase): located in, IDA PMID:16485259
- pyrG (CTP synthase): located in, IDA PMID:16485259
- BB_0713 (C4-type zinc ribbon domain-containing protein): located in, IDA PMID:16485259
- fusA (Elongation factor G 1): located in, IDA PMID:16485259
- apeA (Probable M18 family aminopeptidase 1): located in, IDA PMID:16485259
- BB_0195 (TPR domain protein): located in, IDA PMID:16485259
- gnd (6-phosphogluconate dehydrogenase, decarboxylating): located in, IDA PMID:16485259
- groEL (Chaperonin GroEL): located in, IDA PMID:16485259
- p66 (Integral outer membrane protein P66): located in, IDA PMID:16485259
- rplL (Large ribosomal subunit protein bL12): located in, IDA PMID:16485259
- BB_0444 (NAD-dependent epimerase/dehydratase domain-containing protein): located in, IDA PMID:16485259
- ldh (L-lactate dehydrogenase): located in, IDA PMID:16485259
- rpoA (DNA-directed RNA polymerase subunit alpha): located in, IDA PMID:16485259
- pgk (Phosphoglycerate kinase): located in, IDA PMID:16485259
- nusA (Transcription termination/antitermination protein NusA): located in, IDA PMID:16485259
- flhF (Flagellar biosynthesis protein FlhF): located in, IDA PMID:16485259
- htpG (Chaperone protein HtpG): located in, IDA PMID:16485259
- nagA (Amidohydrolase-related domain-containing protein): located in, IDA PMID:16485259
- apeB (Probable M18 family aminopeptidase 2): located in, IDA PMID:16485259
- gpmA (2,3-bisphosphoglycerate-dependent phosphoglycerate mutase): located in, IDA PMID:16485259
- BB_0768 (pyridoxal kinase): located in, IDA PMID:16485259
- sod (Superoxide dismutase [Fe]): located in, IDA PMID:16485259
- BB_0025 (Probable transcriptional regulatory protein BB_0025): located in, IDA PMID:16485259
- manA (mannose-6-phosphate isomerase): located in, IDA PMID:16485259
- rplI (Large ribosomal subunit protein bL9): located in, IDA PMID:16485259

external side of cell outer membrane (cellular component, GO:0031240)
- eno: located in, IDA PMID:22025510; located in, IDA PMID:22087329
- ospC: located in, IDA PMID:22087329

membrane (cellular component, GO:0016020)
- ospD (Outer surface protein D (OspD)): located in, IDA PMID:16485259
- p83/100: located in, IDA PMID:16485259
- groES: located in, IDA PMID:16485259
- eno: located in, IDA PMID:22025510; located in, IDA PMID:16485259
- bmpA (Basic membrane protein A): located in, IDA PMID:16485259
- BB_A73 (Antigen P35): located in, IDA PMID:16485259
- ospB (Outer surface protein B): located in, IDA PMID:16485259
- BB_A03 (Putative outer membrane protein BBA03): located in, IDA PMID:16485259
- ospA (Outer surface protein A): located in, IDA PMID:22025510
- BB_0238 (Uncharacterized protein): located in, IDA PMID:16485259
- fla (Flagellar filament 41 kDa core protein): located in, IDA PMID:16485259
- lp6.6 (6.6 kDa lipoprotein (Lp6.6 protein)): located in, IDA PMID:16485259
- apeA: located in, IDA PMID:16485259
- dbpA (Decorin-binding protein A): located in, IDA PMID:16485259
- groEL: located in, IDA PMID:16485259
- p66: located in, IDA PMID:16485259
- p22 (Outer surface 22 kDa lipoprotein): located in, IDA PMID:16485259
- BB_0328 (Solute-binding protein family 5 domain-containing protein): located in, IDA PMID:16485259
- BB_A66 (Outer surface protein): located in, IDA PMID:16485259
- ospC: located in, IDA PMID:16485259
- BB_0323 (LysM domain-containing protein): located in, IDA PMID:16485259
- htpG: located in, IDA PMID:16485259
- revA1 (Surface protein (RevA1)): located in, IDA PMID:16485259
- BB_A64 (P35 antigen): located in, IDA PMID:16485259

plasma membrane (cellular component, GO:0005886)
- bmpD (Basic membrane protein D): located in, EXP PMID:31988175; located in, EXP PMID:28069820
- yajC (Sec translocon accessory complex subunit YajC): located in, ISS
- pcs (Phosphatidylcholine synthase): located in, ISS
- bmpC (Basic membrane protein C): located in, EXP PMID:28069820

protein-DNA complex (cellular component, GO:0032993)
- rpoS (RNA polymerase sigma factor): part of, IMP PMID:15489451

gluconeogenesis (biological process, GO:0006094)
- eno: involved in, IDA PMID:22025510

glycerol metabolic process (biological process, GO:0006071)
- glpK: involved in, ISS

glycolytic process (biological process, GO:0006096)
- eno: involved in, IDA PMID:22025510; involved in, ISS PMID:22087329

guanosine pentaphosphate metabolic process (biological process, GO:0015972)
- BB_0168 (Zinc finger DksA/TraR C4-type domain-containing protein): involved in, EXP PMID:30478087

negative regulation of phosphate metabolic process (biological process, GO:0045936)
- phoU: involved in, ISS

negative regulation of phosphate transmembrane transport (biological process, GO:2000186)
- phoU: involved in, ISS

phosphate ion transport (biological process, GO:0006817)
- pstS: involved in, IDA PMID:24318969

phospholipid biosynthetic process (biological process, GO:0008654)
- pcs: involved in, IDA PMID:14663079; involved in, IDA PMID:14766917

symbiont entry into host (biological process, GO:0044409)
- eno: involved in, IDA (has input UniProtKB:P00747; regulates plasminogen activation) in interaction with taxon 9606 PMID:22087329

symbiont-mediated evasion of host immune response (biological process, GO:0042783)
- eno: involved in, IDA (positively regulates symbiont-mediated activation of host plasminogen) PMID:22025510

1-phosphofructokinase activity (molecular function, GO:0008662)
- fruK (1-phosphofructokinase): enables, ISS

23S rRNA pseudouridine(1911/1915/1917) synthase activity (molecular function, GO:0160140)
- rluD: enables, ISS

3'-5' DNA helicase activity (molecular function, GO:0043138)
- recG (ATP-dependent DNA helicase RecG): enables, ISS

ATP hydrolysis activity (molecular function, GO:0016887)
- recG: enables, ISS
- hrpA (ATP-dependent RNA helicase HrpA): enables, EXP PMID:24367266

ATP-dependent activity, acting on DNA (molecular function, GO:0008094)
- recA (Protein RecA): enables, IMP PMID:29088268

DNA-binding transcription activator activity (molecular function, GO:0001216)
- rpoS: enables, IMP PMID:15489451

IMP dehydrogenase activity (molecular function, GO:0003938)
- guaB (Inosine-5'-monophosphate dehydrogenase): enables, EXP PMID:9268334

NAD binding (molecular function, GO:0051287)
- gap: enables, ISS

S-methyl-5-thioadenosine phosphorylase activity (molecular function, GO:0017061)
- pgeF (Peptidoglycan editing factor PgeF): enables, ISS

adenosine deaminase activity (molecular function, GO:0004000)
- pgeF: enables, ISS

cyclic-guanylate-specific phosphodiesterase activity (molecular function, GO:0071111)
- pdeA (Cyclic di-GMP phosphodiesterase PdeA): enables, EXP PMID:20444101

fibronectin binding (molecular function, GO:0001968)
- bbk32 (Fibronectin-binding protein BBK32): enables, IPI with UniProtKB:P02751 PMID:15292204

glyceraldehyde-3-phosphate dehydrogenase (NAD+) (phosphorylating) activity (molecular function, GO:0004365)
- gap: enables, ISS

glycerol kinase activity (molecular function, GO:0004370)
- glpK: enables, ISS

glycine-tRNA ligase activity (molecular function, GO:0004820)
- glyQS (Glycine--tRNA ligase): enables, ISS

identical protein binding (molecular function, GO:0042802)
- BB_0671 (Chemotaxis phosphatase CheX-like domain-containing protein): enables, IPI with UniProtKB:O51614 PMID:20080618

molecular adaptor activity (molecular function, GO:0060090)
- bbk32: enables, IDA PMID:15292204; enables, EXP PMID:15292204

peptidoglycan glycosyltransferase activity (molecular function, GO:0008955)
- ftsW (Probable peptidoglycan glycosyltransferase FtsW): enables, ISS

phosphate transmembrane transporter activity (molecular function, GO:0005315)
- pstS: enables, IGC PMID:24318969

phosphatidylcholine synthase activity (molecular function, GO:0050520)
- pcs: enables, IDA PMID:14663079; enables, IDA PMID:14766917

phosphoenolpyruvate-protein phosphotransferase activity (molecular function, GO:0008965)
- ptsI (Phosphoenolpyruvate-protein phosphotransferase): enables, ISS

phosphopyruvate hydratase activity (molecular function, GO:0004634)
- eno: enables, IDA (occurs in cell surface) PMID:22025510; enables, ISS PMID:22087329

protein binding (molecular function, GO:0005515)
- eno: enables, IPI with UniProtKB:P00747 PMID:22025510; enables, IPI with UniProtKB:P00747 (part of plasminogen activation) PMID:22087329
- BB_0672 (Response regulatory domain-containing protein): enables, IPI with UniProtKB:O51614 PMID:20080618
- BB_0671: enables, IPI with UniProtKB:O51615 PMID:20080618

protein dimerization activity (molecular function, GO:0046983)
- glyQS: enables, ISS

protein homodimerization activity (molecular function, GO:0042803)
- phoU: enables, ISS

superoxide dismutase activity (molecular function, GO:0004784)
- sod: enables, EXP PMID:9353077

transcription cis-regulatory region binding (molecular function, GO:0000976)
- rpoS: enables, IMP PMID:15489451
